microRNA set: UPRT
Species: Homo sapiens
Database: miEAA, NPInter mature

microRNAs (12):
hsa-miR-542-3p, hsa-miR-758-3p, hsa-miR-3170, hsa-miR-132-3p, hsa-miR-1289, hsa-miR-4253, hsa-miR-1304-5p, hsa-miR-762, hsa-miR-365a-3p, hsa-miR-29b-1-5p, hsa-miR-1204, hsa-miR-1827
